Compound: domperidone
Species: Homo sapiens
Database: DSigDB
Evidence: PubChem bioassay activity

Targets (10):
- TDP1 (tyrosyl-DNA phosphodiesterase 1): Potency 23.715 uM
- BCL2L1 (BCL2 like 1)
- DRD2 (dopamine receptor D2)
- ATAD5 (ATPase family AAA domain containing 5): Potency 16.3535 uM
- DRD3 (dopamine receptor D3)
- KCNH2 (potassium voltage-gated channel subfamily H member 2): Potency 0.2239 uM
- APAF1 (apoptotic peptidase activating factor 1)
- CYP2D6 (cytochrome P450 family 2 subfamily D member 6 (gene/pseudogene)): Potency 3.1623 uM; Potency 7.9433 uM
- MCL1 (MCL1 apoptosis regulator, BCL2 family member)
- ALPL (alkaline phosphatase, biomineralization associated)
